Drugs and their targets in the Therapeutic Target Database (DSigDB)
Organism: Homo sapiens

Dexrazoxane: inhibitor of TOP2B
DB08651: inhibitor of TOP2B
A-62176: inhibitor of TOP2B, TOP2A
1-(9-ethyl-9H-carbazol-3-yl)-N-methylmethanamine: inhibitor of TP53
quinacrine: multitarget of NFKB2, TP53; inhibitor of NFKB2, PLA2G1B; drug s of NFKB2, TP53, PLA2G1B; activator of TP53
Nutlin-3: inhibitor of TP53, MDM2
NU-8231: inhibitor of TP53, MDM2
methimazole: antagonist of TACR1; drug s of TACR1, TPO; inhibitor of TPO
Carbimazole: inhibitor of TPO; drug s of TPO
propylthiouracil: inhibitor of TPO, DIO1; drug s of TPO, DIO1
CHEMBL375490: inhibitor of TPP2
CHEMBL224628: inhibitor of TPP2
CHEMBL388062: inhibitor of TPP2
CHEMBL224063: inhibitor of TPP2
CHEMBL223556: inhibitor of TPP2
CHEMBL225540: inhibitor of TPP2
CHEMBL375933: inhibitor of TPP2
CHEMBL388843: inhibitor of TPP2
CHEMBL225617: inhibitor of TPP2
CHEMBL225539: inhibitor of TPP2
CHEMBL376374: inhibitor of TPP2
CHEMBL223719: inhibitor of TPP2
L-isoleucyl-L-prolinamide: inhibitor of TPP2
CHEMBL376375: inhibitor of TPP2
CHEMBL376183: inhibitor of TPP2
CHEMBL224340: inhibitor of TPP2
BMS-262084: inhibitor of TPSD1
protirelin: inhibitor of TRHR
corymbone B: inhibitor of TRHR
CHEMBL593902: inhibitor of TRPA1
CHEMBL1086588: inhibitor of TRPA1
CHEMBL1084372: inhibitor of TRPA1
CHEMBL1085709: inhibitor of TRPA1
CHEMBL1086586: inhibitor of TRPA1
CHEMBL1084371: inhibitor of TRPA1
CHEMBL1085944: inhibitor of TRPA1
CHEMBL1086587: inhibitor of TRPA1
3-Methyl-4-phenylbut-3-en-2-one oxime: inhibitor of TRPA1
CHEMBL1086371: inhibitor of TRPA1
(-)-menthol: activator of TRPA1, TRPM8; drug s of TRPA1, TRPM8
